# KLF8 (KLF transcription factor 8)

Organism: Homo sapiens
Source: ChEA3 tissue library, innate immunity
Content: genes co-expressed with the factor in samples of this tissue

Co-expressed genes (300):
TBCK, SEC14L5, RAB11FIP1, UVRAG, CTC1, SLC22A5, WHAMMP2, WDFY4, FGD2, SMYD4, GADL1, EFCAB6, TRABD2A, RP11-551L14.4, AL023806.1, CCL28, ZNF429, RP4-701O16.5, VPS13B, MARCHF8, OLA1P3, ZNF439, ZNF519, DPY19L1P1, RAB2B,
C3orf18, HRH4, LMBR1L, MDM4, DNAH11, TSKU, TPD52L1, FARP2, EPPIN, ACSM2B, CYP27C1, ROCK1P1, GALR1, LRRC10, SPG11, ZKSCAN3, GSTM2, RDH16, ASB4, UNC80, NEK9, PKD2L2, CYP3A43, RP11-526D8.11, AUH,
ANKRD20A19P, GLB1L3, LDHAL6A, ECHDC2, TRAPPC3L, ANKRD44, IYD, NPAP1, ARL17B, IKZF3, GDA, SNTG1, ANKEF1, MOBP, SLC2A11, PATJ, SERPINA10, CDC42SE2, C4BPB, RP11-29O13.1, STAG3, ZNF571, ZNF440, LRRK1, NT5DC3,
POLR1HASP, ACAP1, RP11-760D2.13, ACSM2A, EYS, ZNF626, MSH3, CC2D2B, AC008072.1, TMEM40, FCRL1, HYKK, DIS3L, DNAJB13, MIDEAS, SLC6A20, REDIC1, SLC25A35, CNGB1, RP11-226E21.4, CCDC62, DGKB, SLC22A25, PDE6A, KIR3DX1,
DNAH2, SLCO1A2, ZNF675, ZNF660, SIMC1, FOXJ2, CABP4, MOCOS, MYLK4, TMEM131L, GUSBP2, ANGPT4, SIGLEC8, EIF2AK4, POLN, CEP104, TUBGCP6, FLOT2, MAP3K13, SAA2, LURAP1, EHHADH, CAMK1D, ABRAXAS1, SAMD12,
LRP2BP, HLA-DPA1, AP005901.1, FAM9B, HLCS, FGD5P1, GCFC2, ANKRD20A5P, RP1-283E3.4, RASSF6, POU5F1, AL365202.1, ZNF37BP, MAP4K1, GANC, RAD50, MYCBPAP, RP11-313J2.1, MIXL1, CTD-2026D20.3, KCNV1, LONP2, LRRC74B, YPEL5, NET1,
NOX4, SPTLC3, BLOC1S6, GOLGA2P5, C2orf81, RPAP3, DELEC1, ZNF839, SCNN1G, RP11-777J24.1, KDM4C, RP3-449O17.1, RP11-111M22.2, SPEF2, OSBPL10, CIITA, SEMA4F, TTC7B, ATP6V0A2, KCTD18, SCN11A, SLC25A45, PRDM5, RABL2B, RP11-835E18.4,
CCDC148, RSKR, PTCHD1, FLVCR1, CCDC169, CTD-2206N4.4, BCO2, C12orf60, ZNF699, STPG1, TMC1, HOMER2, MS4A10, AC002429.5, RP11-208P4.1, CTD-2245F17.3, ZNF347, RP11-77H9.1, ZNF555, MTCO1P25, CTD-2554C21.2, EML6, BTNL9, ANKUB1, ZNF141,
OR51E2, RGS22, RP11-402K9.1, EFCAB3, RAB11FIP4, USP46, BEST3, TTC8, ZNF233, ZDHHC18, CCDC83, NMUR1, PCDHGB8P, AK9, NUDT16L2P, ZNF493, NWD1, FKBP9P1, ZNF525, CDC40, KIAA1671, BMS1P1, RPL21P135, ACTG1P9, MIS18BP1,
SLC14A1, RFX5, BTBD7P1, CTCFL, ACACB, FLG2, HMGN4, MTND4LP30, RP11-749H20.3, CFAP107, MEIOC, ITIH5, MTCO3P21, NAPSA, KLHDC1, PRRG4, FAM153CP, SPDYE21, RAB30, ACYP1, STX7, LINC02898, CYP4B1, AGFG2, FOXO1,
NIPAL1, PIP4K2C, PATE4, LECT2, PRRT3, FCRL2, CXCR4, ZNF665, DNAJB14, ZMYM6, NICN1, SLC25A41, CTD-2349B8.1, SBSPON, PACS1, STIM2, HEATR5B, CCDC125, POTEC, AP002962.1, CFAP221, TMEM213, KIF6, THAP6, ABCA10,
WHAMMP3, GBP6, KIF2A, SAMD15, MAB21L4, C8orf34, MTRFR, INPP5B, PCDHGA8, ZNF486, PLPP2, SIPA1L3, ADGRD2, PLEKHA5, SPINT2, HOGA1, CES4A, SPIRE2, MRPS17P1, ARHGAP28, NXNL2, RTKN2, RP11-307A17.2, AL353662.1, UBE4A
